Organism: Macaca mulatta
Source: Gene Ontology annotations
Aspect: biological process
Evidence codes: IBA biological aspect of ancestor; IEA electronic annotation

Genes annotated directly (1):
- UBIAD1 (UbiA prenyltransferase domain containing 1): involved in, IEA

Genes annotated directly: involved in, IEA; IBA (5):
- COQ4 (coenzyme Q4)
- COQ5 (coenzyme Q5, methyltransferase)
- COQ6 (coenzyme Q6, monooxygenase)
- COQ9 (coenzyme Q9)
- PDSS1 (decaprenyl diphosphate synthase subunit 1)

Genes annotated directly: involved in, IBA; IEA (8):
- A0A5F8AN44
- COQ2 (coenzyme Q2, polyprenyltransferase)
- COQ3 (coenzyme Q3, methyltransferase)
- COQ7 (coenzyme Q7, hydroxylase)
- COQ8A (coenzyme Q8A)
- COQ8B (coenzyme Q8B)
- PDSS2 (decaprenyl diphosphate synthase subunit 2)
- RTN4IP1 (reticulon 4 interacting protein 1)

GO term: ubiquinone biosynthetic process
The chemical reactions and pathways resulting in the formation of ubiquinone, a lipid-soluble electron-transporting coenzyme.
Identifier: GO:0006744
Synonyms: coenzyme Q biosynthesis; coenzyme Q biosynthetic process; ubiquinone anabolism; ubiquinone biosynthesis; ubiquinone formation; ubiquinone synthesis
Parent terms: is a ubiquinone metabolic process; is a quinone biosynthetic process
